Set: Hepatocellular Adenoma
Species: Homo sapiens
Database: Harmonizome dataset DisGeNET Gene-Disease Associations
Description: A benign epithelial neoplasm arising from the hepatocytes. Grossly, it appears as a soft, round mass which often contains areas of hemorrhage and necrosis. Morphologically, the neoplastic cells resemble normal hepatocytes and form plates separated by sinusoids. Most patients have a history of contraceptive or anabolic steroids use. (Experimental Factor Ontology, EFO_0000762)
Link: https://www.disgenet.org/browser/0/1/0/C0206669
Set type: disease
Association: gene-disease associations curated from genetic association studies
Measurement: genetic association by data aggregation from genome-wide association and other genetic association studies

Genes (107):
IGF2R, FABP1, FRK, G6PC1, MLXIPL, MTHFR, GADL1, ABCC3, TMPRSS13, ACTB, BLK, STAT3, SYCE1L, NFE2L2, MST1, CARM1, TCF7, CYP1B1, LGR5, HEBP1, ASS1, WNT1, SHBG, PDX1, IL1RN,
SREBF1, PTPN11, CYP1A2, HNF1A, STAM2, MSMB, TMEM70, PRKAR1A, A2M, SLC37A4, AKT1, HNF4A, CYP3A4, SPTBN2, GPC3, AFP, NOTCH2, RSPO2, MET, CDKN2A, A1BG, PAX4, AZU1, TRPV2, NR1I3,
KLHL1, TP53, CRP, BHLHE22, HRAS, SLBP, ANXA2, SSTR2, CYP2E1, PHKG2, PHKA2, NEUROD1, KCNJ11, GABPA, PTEN, ABCC2, IL6, FXN, INS, CNBP, TGFB1, ALDH3A1, UBE2E2, SAA1, PDGFC,
LATS1, APPL1, EGF, LMLN, ALB, KLF11, MTOR, GFAP, CYP2B6, CDKN1B, TERT, CCND2, APC, HP, AOC1, SPTB, UGT2B7, KRAS, GLUL, MAP3K8, IL6ST, GOT2, HMGB1, LRPPRC, GCK,
SAA2, ABCC8, AZIN2, HDLBP, CTNNB1, LOC105371045, CEL
